Organism: Homo sapiens
Source: Harmonizome dataset Reactome Pathways
Set type: pathway
Association: protein-pathway associations from curated pathways
Measurement: association by literature curation

Genes (13):
- DDX41 (DEAD-box helicase 41)
- DTX4 (deltex E3 ubiquitin ligase 4)
- IFI16 (interferon gamma inducible protein 16)
- IRF3 (interferon regulatory factor 3)
- MRE11 (MRE11 double strand break repair nuclease)
- NLRP4 (NLR family pyrin domain containing 4)
- PRKDC (protein kinase, DNA-activated, catalytic subunit)
- STING1 (stimulator of interferon response cGAMP interactor 1)
- TBK1 (TANK binding kinase 1)
- TREX1 (three prime repair exonuclease 1)
- XRCC5 (X-ray repair cross complementing 5)
- XRCC6 (X-ray repair cross complementing 6)
- ZBP1 (Z-DNA binding protein 1)

Gene list: IRF3-mediated induction of type I IFN
Link: http://www.reactome.org/PathwayBrowser/#/R-HSA-3270619
